Voltage-gated potassium channel Kv7.5 (KCNQ5)
Therapeutic Target Database, literature-reported target

Gene: KCNQ5
Synonyms: Voltage-gated potassium channel subunit Kv7.5; Potassium voltage-gated channel subfamily KQT member 5; Potassium channel subunit alpha KvLQT5; KQT-like 5
Class: Voltage-gated ion channel
Function: Therefore, it is important in the regulation of neuronal excitability. May contribute, with other potassium channels, to the molecular diversity of a heterogeneous population of M-channels, varying in kinetic and pharmacological properties, which underlie this physiologically important current. Insensitive to tetraethylammonium, but inhibited by barium, linopirdine and XE991. Activated by niflumic acid and the anticonvulsant retigabine. As the native M-channel, the potassium channel composed of KCNQ3 and KCNQ5 is also suppressed by activation of the muscarinic acetylcholine receptor CHRM1. Associates with KCNQ3 to form a potassium channel which contributes to M-type current, a slowly activating and deactivating potassium conductance which plays a critical role in determining the subthreshold electrical excitability of neurons.

Drugs by highest clinical status
Investigative: (S)-N-[1-(3-morpholin-4-yl-phenyl)-ethyl]-3-phenyl-acrylamide (activator); zinc pyrithione (activator); XE991 (blocker (channel blocker)); [14C]TEA (blocker (channel blocker))
